Relations of Homo sapiens NOVA2 in MSigDB transcription factor motif sets, through Pathway Commons

NOVA2 has its expression controlled by ATF1; ATF3; ETS2; IRF7; MAF; MAZ; MYB; RREB1; TCF3.